Organism: Aspergillus nidulans FGSC A4
Source: Gene Ontology annotations
Aspect: biological process
Evidence codes: IBA biological aspect of ancestor; IEA electronic annotation

Genes annotated directly: involved in, IBA (6):
ANIA_02446, ANIA_04771, ANIA_05617, ANIA_06517, ANIA_07325, ANIA_10635

Genes annotated directly: involved in, IBA; IEA (4):
- ANIA_02969
- ANIA_06300
- ANIA_07439 (DNA polymerase epsilon noncatalytic subunit)
- ANIA_08064

Genes annotated directly: involved in, IEA (7):
ANIA_00260, ANIA_02278, ANIA_03033, ANIA_06303, pob3, psf1, sld5

Further genes annotated to more specific terms (56):
ANIA_00040, ANIA_00228, ANIA_00253, ANIA_00598, ANIA_00872, ANIA_00957, ANIA_01207, ANIA_01221, ANIA_01237, ANIA_01708, ANIA_02491, ANIA_03450, ANIA_03619, ANIA_03653, ANIA_03980, ANIA_04555, ANIA_04752, ANIA_04883, ANIA_04959, ANIA_05114, ANIA_05188, ANIA_05676, ANIA_05892, ANIA_05992, ANIA_06069,
ANIA_06070, ANIA_06261, ANIA_06878, ANIA_06896, ANIA_06977, ANIA_07094, ANIA_07260, ANIA_07308, ANIA_07723, ANIA_07977, ANIA_07994, ANIA_10072, ANIA_10076, ANIA_10470, ANIA_10497, ANIA_10625, ANIA_10755, ANIA_10855, bimG, cbfA, chl1, clf1, mus81, npl4, pif1,
pol2, pps1, psf3, rad5, sld2, tof1

GO term: DNA-templated DNA replication
A DNA replication process that uses parental DNA as a template for the DNA-dependent DNA polymerases that synthesize the new strands.
Identifier: GO:0006261
Synonyms: DNA-dependent DNA replication
Parent terms: is a DNA replication
Child terms with annotated genes: mitochondrial DNA replication (6); DNA replication, synthesis of primer (2); DNA replication initiation (24); DNA strand elongation involved in DNA replication (24); DNA replication termination (1); pre-replicative complex assembly (5); cell cycle DNA replication (24); DNA-templated DNA replication maintenance of fidelity (19)
